Kinase: CHUK (component of inhibitor of nuclear factor kappa B kinase complex)
Species: Homo sapiens
Database: KEA3, STRING.bind library
Content: physical partners from STRING

Interacting proteins (108):
MAGI3, RNF31, BIRC3, EEF1A2, DIABLO, MYL12A, MAP3K7, TNFAIP3, HSPB1, BTRC, ACTG1, UBE2E3, MYL6, MYH10, TRADD, RBCK1, IKBKG, CREBBP, MIB1, CAPZA1, IRF6, ERC1, PDZD2, CD14, MAP3K1,
NOTCH3, BIRC2, MAP3K14, HSPB2, CDC37, TRIM25, MAVS, FBXW11, TNF, HTRA2, NFKBIA, HSPA9, IRAK1, CARD11, WDR64, XIAP, BCL10, NFKBIB, PHC3, BIRC7, MAP3K3, CASP10, TRAF6, TICAM2, TLR4,
TUBB, NGF, CTNNB1, IFIH1, CASK, NFKB1, LY96, TUBA3C, MYO1D, LNX1, SHARPIN, HSP90AB1, HSPA1A, RELB, NFKB2, TICAM1, PRKCA, CUEDC2, CASP8, CALM3, FKBP5, RNF135, MIB2, HSP90AA1, DDX3X,
CUL1, TUBB4A, IKBKB, TRAF5, MAP4K4, TRIM40, MYH9, SGK3, TLR3, PYCARD, CLTC, RIGI, MLST8, PYDC1, FADD, TRAF2, MALT1, A1BG-AS1, DLG5, MYH14, NFKBIE, RELA, RIPK1, GRID2IP, RACK1,
TRAF3, CD40, PATJ, IGDCC3, HSPB3, BIRC6, TNFRSF1A, SKP1
